microRNA set: GO0005372 water transmembrane transporter activity
Species: Mus musculus
Database: miEAA, miRWalk GO mature

microRNAs (1):
- mmu-miR-340-5p
